GO term: ubiquitin conjugating enzyme binding
Species: Mus musculus
Database: Gene Ontology annotations
Description: Binding to a ubiquitin conjugating enzyme, any of the E2 proteins.
Identifier: GO:0031624
Parent terms: is a ubiquitin-like protein conjugating enzyme binding
Aspect: molecular function
Evidence codes: IBA biological aspect of ancestor; IDA direct assay; IEA electronic annotation; IPI physical interaction; ISO sequence orthology; ISS sequence or structural similarity

Genes annotated directly (11):
- Rnf180 (ring finger protein 180): enables, IDA PMID:18363970; IBA
- Rnf4 (ring finger protein 4): enables, ISO
- Tollip (toll interacting protein): enables, IBA; ISO; IEA
- Trim72 (tripartite motif-containing 72): enables, IDA (has input Ube2h) PMID:23965929
- Rasd2 (RASD family, member 2): enables, ISO; IEA
- Aup1 (ancient ubiquitous protein 1): enables, ISS; IEA; ISO
- Siah2 (siah E3 ubiquitin protein ligase 2): enables, IBA; ISO; IEA
- Ube2v1 (ubiquitin-conjugating enzyme E2 variant 1): enables, IPI with Ube2n (has input Ube2n) PMID:23776175
- Traf6 (TNF receptor-associated factor 6): enables, IEA; ISO PMID:23776175
- Rnf40 (ring finger protein 40): enables, ISO
- Grik2 (glutamate receptor, ionotropic, kainate 2 (beta 2)): enables, ISO; IEA

Genes annotated directly: enables, IEA; ISO (5):
Marchf6 Zmym2 Rnf125 Foxl2 Ppara

Genes annotated directly: enables, IBA (10):
- Ankib1 (ankyrin repeat and IBR domain containing 1)
- Siah1a (siah E3 ubiquitin protein ligase 1A)
- Rnf14 (ring finger protein 14)
- Rnf19a (ring finger protein 19A)
- Siah1b (siah E3 ubiquitin protein ligase 1B)
- Rnf217 (ring finger protein 217)
- Ube3d (ubiquitin protein ligase E3D)
- Rnf144b (ring finger protein 144B)
- Rnf144a (ring finger protein 144A)
- Rnf19b (ring finger protein 19B)

Genes annotated directly: enables, IBA; IEA; ISO (4):
Arih1 Arih2 Marchf7 Prkn
